Organism: Mus musculus
Source: Alliance of Genome Resources disease annotations
Evidence codes: IEA electronic annotation

Associated genes (1):
- Kcnd3 (potassium voltage-gated channel, Shal-related family, member 3): implicated via orthology, IEA based on KCND3 (Hsa)

Disease: spinocerebellar ataxia 19/22
An autosomal dominant cerebellar ataxia that is characterized by mild cerebellar ataxia, cognitive impairment, myoclonus and tremor.
Identifier: DOID:0050970
Synonyms: SCA19; SCA22; spinocerebellar ataxia 19; spinocerebellar ataxia 22; spinocerebellar ataxia type 19/22
Parent terms: is a autosomal dominant cerebellar ataxia
